Organism: Drosophila melanogaster
Source: FlyEnrichr library GO Biological Process GeneRIF Predicted zscore
Set type: genes predicted for the term from their co-expression with genes already linked to it

Genes (46):
- Arf1 (ADP ribosylation factor 1)
- Arp3 (Actin-related protein 3)
- ball (ballchen)
- BoYb (Brother of Yb)
- brn (brainiac)
- BubR1 (Bub1-related kinase)
- Cdc42 (Cell division cycle 42)
- Ced-12 (Ced-12)
- cos (costa)
- cpb (capping protein beta)
- CycY (Cyclin Y)
- Dd (Dullard)
- drk (downstream of receptor kinase)
- Eb1 (Eb1)
- emb (embargoed)
- fu (fused)
- Gcn5 (Gcn5 acetyltransferase)
- Git (G protein-coupled receptor kinase interacting ArfGAP)
- hyx (hyrax)
- IntS14 (Integrator 14)
- Iswi (Imitation SWI)
- Klp61F (Kinesin-like protein at 61F)
- MAPk-Ak2 (MAP kinase activated protein-kinase-2)
- Mlf (Myelodysplasia/myeloid leukemia factor)
- Mo25 (Mo25)
- Myb (Myb oncogene-like)
- ncd (non-claret disjunctional)
- Patj (patj)
- pav (pavarotti)
- Pngl (PNGase-like)
- Pp1-87B (Protein phosphatase 1 at 87B)
- Prp19 (Pre-RNA processing factor 19)
- Rab11 (Rab11)
- Rab35 (Rab35)
- Rac1 (Rac1)
- Rae1 (Rae1)
- sax (saxophone)
- scra (scraps)
- Sec6 (Secretory 6)
- Septin2 (Septin 2)
- sqh (spaghetti squash)
- sti (sticky)
- Tbce (Tubulin-binding cofactor E)
- thoc5 (thoc5)
- tsr (twinstar)
- Vps35 (Vacuolar protein sorting 35)

Set: mitotic cleavage furrow ingression (GO:1990386)
